antibody-dependent cellular cytotoxicity
Sus scrofa, Gene Ontology annotations

Cytolysis of target cells by natural killer cells, eosinophils, neutrophils, monocytes, or macrophages following engagement of antibodies bound to the target cells by Fc receptors on the effector cells.

Identifier: GO:0001788
Synonyms: ADCC; antibody dependent cell death; antibody dependent cell killing; antibody-dependent cell death; antibody-dependent cell killing; type VI hypersensitivity
Parent terms: is a type IIa hypersensitivity; is a leukocyte mediated cytotoxicity
Aspect: biological process
Evidence codes: IBA biological aspect of ancestor; IEA electronic annotation

Genes annotated directly (3):
- FCGR1A (Fc gamma receptor Ia): involved in, IEA
- FCGR3A (Fc gamma receptor IIIa): involved in, IBA
- LOC110260307: involved in, IBA
